frontal bristle
Drosophila melanogaster, FlyBase phenotype annotations (phenotypic class, or the anatomical structure affected)

Small bristle of the anterior head, located dorsal the antenna on the medial postfrons. There are 5-6 of these on each side (Eichler et al., 2024).

Identifier: FBbt:00004124
Synonyms: Fr bristle; frontal seta
Parent terms: is a adult head bristle; is a microchaeta; part of postfrons

Genes whose perturbation gives this phenotype (2):
- spdo (sanpodo): spdo<3R6> (somatic clone) PMID:16113648
- CtBP (C-terminal Binding Protein): CtBP<87De-10> (somatic clone - Minute background) PMID:20730908
